# C lineage cell

Organism: Caenorhabditis elegans
Source: Alliance of Genome Resources curated wild-type expression

A cell that is the C blast cell or is a lineal descendant of C.

Genes expressed here (2):
- hlh-1 (Myoblast determination protein 1 homolog): (Nematoda Life Stage, in situ reporter) PMID:19261701
- aptf-2 (Transcription factor aptf-2): (Nematoda Life Stage, in situ reporter) PMID:27176626

Identifier: WBbt:0008588
Parent terms: is a Cell
